Organism: Homo sapiens
Source: miEAA, miRPathDB GO Biological process mature

microRNAs (8):
hsa-miR-143-3p, hsa-miR-550a-3p, hsa-miR-199a-5p, hsa-miR-451a, hsa-miR-199a-3p, hsa-miR-206, hsa-miR-125b-5p, hsa-miR-223-3p

microRNA set: maternal placenta development
